Organism: Homo sapiens
Source: Rat Genome Database disease ontology annotations
Evidence codes: ISO sequence orthology

Genes annotated directly (1):
- STAT2 (signal transducer and activator of transcription 2): exacerbates, ISO PMID:30814285

Further genes annotated to more specific terms (15):
- ALB (albumin)
- APOC3 (apolipoprotein C3)
- CD163 (CD163 molecule)
- FOXP3 (forkhead box P3)
- HLA-DRB1 (major histocompatibility complex, class II, DR beta 1)
- HLA-DRB5 (major histocompatibility complex, class II, DR beta 5)
- IFNA1 (interferon alpha 1)
- IFNA17 (interferon alpha 17)
- IFNG (interferon gamma)
- IL2RA (interleukin 2 receptor subunit alpha)
- IL33 (interleukin 33)
- IL33R (interleukin 33 receptor)
- IRF5 (interferon regulatory factor 5)
- ITGB3 (integrin subunit beta 3)
- MKI67 (marker of proliferation Ki-67)

Disease: Bunyaviridae Infections
Virus diseases caused by the BUNYAVIRIDAE.
Identifier: DOID:9004137
Synonyms: Bunyaviridae Infection; Bunyavirus Infection; Bunyavirus Infections
Parent terms: is a RNA Virus Infections
Child terms with annotated genes: Oropouche fever (1); Crimean-Congo hemorrhagic fever (2); Hantavirus Infections (12)
